# PMC4579349-supp 29.18.1915 Table S9.xlsx-DOWN RUNX upperQ-Unnamed 0

Organism: Homo sapiens
Source: Enrichr library Rummagene signatures
Set type: gene sets mined from supplementary tables of open-access papers
Resource: https://rummagene.com/

Labelled down (29):
- CD38 (CD38 molecule)
- CD55 (CD55 molecule (Cromer blood group))
- MRPS18A (mitochondrial ribosomal protein S18A)
- ZC3H12C (zinc finger CCCH-type containing 12C)
- SEMA4D (semaphorin 4D)
- KLHDC1 (kelch domain containing 1)
- DNAJC1 (DnaJ heat shock protein family (Hsp40) member C1)
- IRF1 (interferon regulatory factor 1)
- RAPGEF3 (Rap guanine nucleotide exchange factor 3)
- LRRC1 (leucine rich repeat containing 1)
- PLAG1 (PLAG1 zinc finger)
- UPP1 (uridine phosphorylase 1)
- FCER1G (Fc epsilon receptor Ig)
- PKN3 (protein kinase N3)
- SLCO3A1 (solute carrier organic anion transporter family member 3A1)
- FHL1 (four and a half LIM domains 1)
- PARL (presenilin associated rhomboid like)
- ZFP90 (ZFP90 zinc finger protein)
- CLIC5 (CLIC family member 5)
- HOXA3 (homeobox A3)
- GNPNAT1 (glucosamine-phosphate N-acetyltransferase 1)
- TMEM135 (transmembrane protein 135)
- IQGAP2 (IQ motif containing GTPase activating protein 2)
- CPSF6 (cleavage and polyadenylation specific factor 6)
- SIRT3 (sirtuin 3)
- KLHL7 (kelch like family member 7)
- PCDH7 (protocadherin 7)
- DENND1A (DENN domain containing 1A)
- GMFG (glia maturation factor gamma)

Study: PMC4579349
